Organism: Mus musculus
Source: miEAA, GO Annotations indirect mature

microRNAs (4):
mmu-miR-344e-3p, mmu-miR-344d-3p, mmu-miR-410-3p, mmu-miR-124-3p

microRNA set: meiotic DNA repair synthesis (GO:0000711)
